cellular response to amino acid stimulus (GO:0071230)
Danio rerio, FishEnrichr library GO Biological Process 2018

Set type: genes annotated to a Gene Ontology biological process

Genes (17):
lamtor3, rraga, si:zfos-80g12, lamtor4, sesn3, rragcb, rptor, rragd, cpeb4a, sesn2, rragca, lamtor2, glra1, cpeb1b, sesn1, slc38a9, sh3bp4a
